positive regulation of protein localization to lysosome
Xenopus laevis, Gene Ontology annotations

Any process that activates or increases the frequency, rate or extent of protein localization to lysosome.

Identifier: GO:0150032
Parent terms: is a regulation of protein localization to lysosome; is a positive regulation of protein localization
Regulates: positively regulates protein localization to lysosome
Aspect: biological process
Evidence codes: ISS sequence or structural similarity

Genes annotated directly (2):
- gpr137b.L (G protein-coupled receptor 137B L homeolog): acts upstream of or within, ISS
- meak7.L (MTOR associated protein, eak-7 homolog L homeolog): acts upstream of or within, ISS
